Organism: Homo sapiens
Source: Harmonizome dataset Phosphosite Textmining Biological Term Annotations
Set type: biological term
Association: protein-biological term associations by occurrence of biological term in abstracts of publications describing phosphosite on protein
Measurement: association by text-mining

Genes (195):
PANX2, CAMK2A, SLITRK1, CREB1, RB1, STAT3, KCNT1, PIK3AP1, HDAC7, PKD1, CDC73, TDP2, AQP2, DDX5, TLE1, CDK1, MAPK8IP3, RELA, HDAC4, WASF1, MYBPC3, HES6, FADD, YAP1, CRMP1,
BCL2L11, WASF2, GLI3, HSPB1, RAB11FIP5, SMC3, MAPK3, GSK3B, TP73, ITGB1, STAT5A, H2BC1, SYN3, IGF2BP1, EP300, WWTR1, FGFR3, DES, CREBBP, EIF4EBP1, DISC1, PAK1, CDC25A, PXN, MECP2,
PCGF1, MARCKS, SORBS3, STMN1, NR4A1, NME1, SCN1B, NEFL, ULK3, TP53BP1, CDK5, NFE2, CHEK2, KIT, BRAF, RPH3A, RET, LAT, GABPA, CHEK1, SHC1, RAB3IP, SMAD1, FMR1, SPRY2,
F3, STK11, MAPT, GKAP1, AAK1, MAP1B, TP53, TCF7L2, VIM, SRPK1, EZR, PI4KB, NBN, SYN1, NF2, ENG, IRX2, STAT1, RPS6KB1, NEFH, DIXDC1, DOCK6, CDC20, RAF1, PTK2B,
PRKD2, IGF2BP3, ETS1, VAX2, GRIN2A, CTNNB1, CAMK2B, PFN1, CTTN, FGFR1, TRIM28, LEF1, BLK, VDR, MAFA, FLNA, ATM, MAPK1, PCGF6, ARHGAP33, CSF1R, AKT1, SRC, EPHA4, EPHB2,
DAB1, MKLN1, NRL, PRKCZ, ARHGDIA, CSNK1D, SNAPIN, POLR2A, GMNN, PDX1, L1CAM, NEUROG2, FOXO3, CDK2, POU4F1, NFATC1, EIF4EBP2, CDC7, EPHB1, CASP9, MDM2, FOXO1, SMC1A, TPM1, CHUK,
BRCA1, NEUROG1, PLCG1, HOXB7, NR3C1, PBK, RTN4, CD19, HAND1, STK38, CDH1, SMAD9, SMAD5, NTRK1, UHRF1, TARDBP, GATA4, H3C1, APOBEC1, PPP1R1B, CCNE1, NFKBIA, CDC25C, GRIA1, H2AX,
PRKD1, NKX2-5, MYL2, BCAR1, APP, DVL2, BMF, NTRK2, RPS6, SIK1, IKBKB, SYN2, GSK3A, HDAC5, PPP1R12A, PTK2, MSN, PRKCG, ETS2, ZBTB16

Gene list: developmental
